Phenotype: abnormal spermatocyte morphology
Species: Mus musculus
Database: Mouse Genome Informatics, Mammalian Phenotype annotations of single-gene genotypes
Description: any structural anomaly of male germ cells that through meiosis give rise to spermatids
Identifier: MP:0006379
Parent terms: is a abnormal spermatogenesis; is a abnormal male germ cell morphology

Genes whose perturbation gives this phenotype (85):
- Adad2 (adenosine deaminase domain containing 2): Adad2<em1Osb>/Adad2<em1Osb> PMID:36698249
- Agpat1 (1-acylglycerol-3-phosphate O-acyltransferase 1): Agpat1<tm1Garg>/Agpat1<tm1Garg> PMID:28973305
- Akap9 (A kinase anchor protein 9): Akap9<mei2-5>/Akap9<mei2-5> PMID:23608191
- Ankrd31 (ankyrin repeat domain 31): Ankrd31<em1Atot>/Ankrd31<em1Atot> PMID:31000436; Ankrd31<em1Sky>/Ankrd31<em1Sky> PMID:31003867
- Asz1 (ankyrin repeat, SAM and basic leucine zipper domain containing 1): Asz1<tm1Zuk>/Asz1<tm1Zuk> PMID:19730684
- Atm (ataxia telangiectasia mutated): Atm<tm1Mfl>/Atm<tm1Mfl> PMID:11389091
- Brdt (bromodomain, testis-specific): Brdt<tm1a(EUCOMM)Wtsi>/Brdt<tm1a(EUCOMM)Wtsi> PMID:26994494
- Brme1 (break repair meiotic recombinase recruitment factor 1): Brme1<em1Zhal>/Brme1<em1Zhal> PMID:32463460
- Bsg (basigin): Bsg<tm1Tmu>/Bsg<tm1Tmu> PMID:23727514
- Ccnb1ip1 (cyclin B1 interacting protein 1): Ccnb1ip1<mei4>/Ccnb1ip1<mei4> PMID:17784788
- Cdkn2a (cyclin dependent kinase inhibitor 2A): Cdkn2a<tm1Cjs>/Cdkn2a<tm1Cjs> PMID:28652370; Cdkn2a<em2Cjs>/Cdkn2a<em2Cjs> PMID:28652370
- Cep63 (centrosomal protein 63): Cep63<Gt(EUCE0251h11)Hmgu>/Cep63<Gt(EUCE0251h11)Hmgu> PMID:26158450
- Clcn2 (chloride channel, voltage-sensitive 2): Clcn2<tm1Tjj>/Clcn2<tm1Tjj> PMID:11250895
- Cntd1 (cyclin N-terminal domain containing 1): Cntd1<tm1e.1(KOMP)Wtsi>/Cntd1<tm1e.1(KOMP)Wtsi> PMID:24891606
- Csnk2a2 (casein kinase 2, alpha prime polypeptide): Csnk2a2<tm1Dcs>/Csnk2a2<tm1Dcs> PMID:12950107
- Cul4a (cullin 4A): Cul4a<tm1.2Pra>/Cul4a<tm1.2Pra> PMID:21291880
- Dazap1 (DAZ associated protein 1): Dazap1<tm1Pyen>/Dazap1<tm1Pyen> PMID:18669443
- Ddx4 (DEAD box helicase 4): Ddx4<tm1Tnc>/Ddx4<tm1Tnc> PMID:17038506
- Dhh (desert hedgehog): Dhh<tm1Amc>/Dhh<tm1Amc> PMID:11090455
- Dmc1 (DNA meiotic recombinase 1): Dmc1<Mei11>/Dmc1<+> PMID:17425408; Dmc1<tm1Jcs>/Dmc1<Mei11> PMID:17425408
- Dmrtc2 (doublesex and mab-3 related transcription factor like family C2): Dmrtc2<tm1.2Zark>/Dmrtc2<tm1.2Zark> PMID:17447844
- Dnaja1 (DnaJ heat shock protein family (Hsp40) member A1): Dnaja1<tm1Kate>/Dnaja1<tm1Kate> PMID:15660130
- Dnmt3c (DNA methyltransferase 3C): Dnmt3c<rahu>/Dnmt3c<rahu> PMID:28854222
- Ehd1 (EH-domain containing 1): Ehd1<tm1.2Haba>/Ehd1<tm1.2Haba> PMID:20359371
- Eif2s3y (eukaryotic translation initiation factor 2, subunit 3, structural gene Y-linked): X/Eif2s3y<em2Asah> PMID:25579647
- Etv5 (ets variant 5): Etv5<tm1Kmm>/Etv5<tm1Kmm> PMID:16107850
- Ewsr1 (Ewing sarcoma breakpoint region 1): Ewsr1<tm1Sblee>/Ewsr1<tm1Sblee> PMID:17415412
- Fancd2 (Fanconi anemia, complementation group D2): Fancd2<tm1Hou>/Fancd2<tm1Hou> PMID:12893777; Fancd2<Gt(OST57859)Lex>/Fancd2<Gt(OST57859)Lex> PMID:19217432
- Far1 (fatty acyl CoA reductase 1): Far1<em1(IMPC)Wtsi>/Far1<em1(IMPC)Wtsi> PMID:37039784
- Fkbp6 (FK506 binding protein 6): Fkbp6<tm1Pngr>/Fkbp6<tm1Pngr> PMID:12764197
- Gja1 (gap junction protein, alpha 1): Gja1<tm7(Gja2)Kwi>/Gja1<tm7(Gja2)Kwi> PMID:17408477
- Gkap1 (G kinase anchoring protein 1): Gkap1<em1Feis>/Gkap1<em1Feis> PMID:31318116
- Gmcl1 (germ cell-less, spermatogenesis associated 1): Gmcl1<tm1Nkn>/Gmcl1<tm1Nkn> PMID:12556490; Gmcl1<Gt(OST6847)Lex>/Gmcl1<Gt(OST6847)Lex> PMID:12556490
- Gnrhr (gonadotropin releasing hormone receptor): Gnrhr<Gt(181A6)Cmhd>/Gnrhr<Gt(181A6)Cmhd> PMID:20068010
- Gorasp2 (golgi reassembly stacking protein 2): Gorasp2<tm1.1Maal>/Gorasp2<tm1.1Maal> PMID:28617811
- Gpat2 (glycerol-3-phosphate acyltransferase 2, mitochondrial): Gpat2<tm1.1Nkn>/Gpat2<tm1.1Nkn> PMID:30951587
- H3f4 (H3.4 histone, cluster member): H3f4<em1Osb>/H3f4<em1Osb> PMID:28099840
- Hsf2bp (heat shock transcription factor 2 binding protein): Hsf2bp<em1Roka>/Hsf2bp<em1Roka> PMID:31242413; Hsf2bp<em1Amp>/Hsf2bp<em1Amp> PMID:32845237
- Hspa4 (heat shock protein family A (Hsp70) member 4): Hspa4<tm1Imad>/Hspa4<tm1Imad> PMID:21487003
- Iho1 (interactor of HORMAD1 1): Iho1<tm1.2Atot>/Iho1<tm1.2Atot> PMID:31000436
- Kash5 (KASH domain containing 5): Kash5<tm1b(KOMP)Wtsi>/Kash5<tm1b(KOMP)Wtsi> PMID:24062341
- Kpna6 (karyopherin subunit alpha 6): Kpna6<Gt(AJ0609)Wtsi>/Kpna6<Gt(AJ0609)Wtsi> PMID:34473250; Kpna6<tm1Bdr>/Kpna6<tm1Bdr> PMID:34473250
- Lancl1 (LanC (bacterial lantibiotic synthetase component C)-like 1): Lancl1<tm1.1Pfw>/Lancl1<tm1.1Pfw> PMID:35469022
- Limk2 (LIM domain kinase 2): Limk2<tm1.1Tnak>/Limk2<tm1.1Tnak> PMID:11784110
- Lpin1 (lipin 1): Lpin1<fld>/Lpin1<fld> PMID:21397848
- Mael (maelstrom spermatogenic transposon silencer): Mael<tm1Bort>/Mael<tm1Bort> PMID:18694567
- Map2 (microtubule-associated protein 2): Map2<repro4>/Map2<repro4> PMID:24501684
- Mei4 (meiotic double-stranded break formation protein 4): Mei4<tm1Bdm>/Mei4<tm1Bdm> PMID:31000436
- Mov10l1 (Mov10 like RISC complex RNA helicase 1): Mov10l1<tm1.2Eno>/Mov10l1<tm1.2Eno> PMID:20547853
- Mybl1 (Myb proto-oncogene like 1): Mybl1<tm1Epr>/Mybl1<tm1Epr> PMID:9109487
- Orai1 (ORAI calcium release-activated calcium modulator 1): Orai1<Gt(XL922)Byg>/Orai1<Gt(XL922)Byg> PMID:26969191
- Pafah1b2 (platelet-activating factor acetylhydrolase, isoform 1b, subunit 2): Pafah1b2<Gt(Betageo)1Cla>/Pafah1b2<Gt(Betageo)1Cla> PMID:12775763
- Piwil2 (piwi-like RNA-mediated gene silencing 2): Piwil2<tm2.2Doca>/Piwil2<tm2.2Doca> PMID:23706823
- Piwil4 (piwi-like RNA-mediated gene silencing 4): Piwil4<tm1Ghan>/Piwil4<tm1Ghan> PMID:17395546
- Pld6 (phospholipase D family member 6): Pld6<tm1.1Mafr>/Pld6<tm1.1Mafr> PMID:21397848; Pld6<tm1.1Hsas>/Pld6<tm1.1Hsas> PMID:21397847
- Plekha1 (pleckstrin homology domain containing A1): Plekha1<Gt(ROSA)82Sor>/Plekha1<Gt(ROSA)82Sor> PMID:19056881
- Psma8 (proteasome subunit alpha 8): Psma8<em1Yuc>/Psma8<em1Yuc> PMID:31358751
- Psme4 (proteasome (prosome, macropain) activator subunit 4): Psme4<tm1Slek>/Psme4<tm1Slek> PMID:16581775
- Rad51c (RAD51 paralog C): Rad51c<tm1Sks>/Rad51c<tm1.1Sks> PMID:17312021
- Ranbp9 (RAN binding protein 9): Ranbp9<Gt(RHA056)Byg>/Ranbp9<Gt(RHA056)Byg> PMID:21561988
- Rec114 (REC114 meiotic recombination protein): Rec114<tm1(KOMP)Wtsi>/Rec114<tm1(KOMP)Wtsi> PMID:31000436
- Rnf138 (ring finger protein 138): Rnf138<tm1.1Lwan>/Rnf138<tm1.1Lwan> PMID:28518149
- Rnf216 (ring finger protein 216): Rnf216<tm1b(EUCOMM)Wtsi>/Rnf216<tm1b(EUCOMM)Wtsi> PMID:30649198; Rnf216<em1Lijd>/Rnf216<em1Lijd> PMID:33724554
- Rnf8 (ring finger protein 8): Rnf8<Gt(RRR260)Byg>/Rnf8<Gt(RRR260)Byg> PMID:20385750; Rnf8<Gt(AS0574)Wtsi>/Rnf8<Gt(AS0574)Wtsi> PMID:20385750
- Scml1 (Scm polycomb group protein like 1): Scml1<tm1.2Atot>/Y PMID:27165042
- Sgpl1 (sphingosine phosphate lyase 1): Sgpl1<Gt(ROSA)78Sor>/Sgpl1<Gt(ROSA)78Sor> PMID:19056881
- Sirt1 (sirtuin 1): Sirt1<tm1Mcby>/Sirt1<tm1Mcby> PMID:18987333
- Slc25a31 (solute carrier family 25 (mitochondrial carrier; adenine nucleotide translocator), member 31): Slc25a31<tm1Nte>/Slc25a31<tm1Nte> PMID:17681941
- Sohlh2 (spermatogenesis and oogenesis specific basic helix-loop-helix 2): Sohlh2<tm1Miya>/Sohlh2<tm1Miya> PMID:19014927; Sohlh2<tm1Fkh>/Sohlh2<tm1Fkh> PMID:18339773
- Sox30 (SRY (sex determining region Y)-box 30): Sox30<em1Laye>/Sox30<em1Laye> PMID:29866902
- Spata22 (spermatogenesis associated 22): Spata22<repro42>/Spata22<repro42> PMID:22011390; Spata22<tm1a(KOMP)Wtsi>/Spata22<tm1a(KOMP)Wtsi> PMID:28297563
- Spdya (speedy/RINGO cell cycle regulator family, member A): Spdya<tm1.1Klad>/Spdya<tm1.1Klad> PMID:28031483
- Sun1 (Sad1 and UNC84 domain containing 1): Sun1<tm1Mhan>/Sun1<tm1Mhan> PMID:17543860
- Sycp3 (synaptonemal complex protein 3): Sycp3<tm1Hoog>/Sycp3<tm1Hoog> PMID:10678170
- Tafazzin (tafazzin, phospholipid-lysophospholipid transacylase): Tafazzin<tm1Dost>/Y PMID:26114544
- Tdrd1 (tudor domain containing 1): Tdrd1<tm1Chum>/Tdrd1<tm1Chum> PMID:17038506
- Tdrd5 (tudor domain containing 5): Tdrd5<tm1Sait>/Tdrd5<tm1Sait> PMID:21383078
- Tdrd9 (tudor domain containing 9): Tdrd9<tm1.1Chum>/Tdrd9<tm1.1Chum> PMID:20059948
- Terc (telomerase RNA component): Terc<tm1Rdp>/Terc<tm1Rdp> PMID:15084742
- Tesmin (testis expressed metallothionein like): Tesmin<em2Qsh>/Tesmin<em2Qsh> PMID:34388164; Tesmin<em1Qsh>/Tesmin<em1Qsh> PMID:34388164
- Tex14 (testis expressed gene 14 intercellular bridge forming factor): Tex14<tm1Zuk>/Tex14<tm1Zuk> PMID:16549803
- Ube2b (ubiquitin-conjugating enzyme E2B): Ube2b<tm1Jhjh>/Ube2b<tm1Jhjh> PMID:12556476; Ube2b<tm1Jhjh>/Ube2b<tm1Jhjh> PMID:8797826
- Usp1 (ubiquitin specific peptidase 1): Usp1<tm1.1Ada>/Usp1<tm1.1Ada> PMID:19217432
- Zc3hc1 (zinc finger, C3HC type 1): Zc3hc1<tm1.2Jduy>/Zc3hc1<tm1.2Jduy> PMID:22696294
- Zfp541 (zinc finger protein 541): Zfp541<em1Fcw>/Zfp541<em1Fcw> PMID:35341968
